Organism: Homo sapiens
Source: GTRD 20.06 (part 3 of 9)
Method: at least one ChIP-seq meta-cluster of the factor in the promoter, -1000 to +100 bp from the transcription start site

Bound genes, continued:
DNAH2, DNAH6, DNAH7, DNAH8, DNAH9, DNAI1, DNAI2, DNAI3, DNAI4, DNAI7, DNAJA1, DNAJA2, DNAJA2-DT, DNAJA3, DNAJA4, DNAJB1, DNAJB11, DNAJB12, DNAJB13, DNAJB14, DNAJB2, DNAJB3, DNAJB4, DNAJB5, DNAJB5-DT,
DNAJB6, DNAJB8-AS1, DNAJB9, DNAJC1, DNAJC10, DNAJC11, DNAJC12, DNAJC13, DNAJC14, DNAJC16, DNAJC17, DNAJC18, DNAJC19, DNAJC2, DNAJC21, DNAJC24, DNAJC25, DNAJC25-GNG10, DNAJC27, DNAJC27-AS1, DNAJC28, DNAJC3, DNAJC3-DT, DNAJC30, DNAJC4,
DNAJC5, DNAJC5G, DNAJC6, DNAJC7, DNAJC8, DNAJC9, DNAJC9-AS1, DNAL1, DNAL4, DNASE1, DNASE1L1, DNASE1L2, DNASE1L3, DNASE2, DNASE2B, DND1, DNER, DNHD1, DNLZ, DNM1, DNM1L, DNM2, DNM3, DNMBP, DNMT1,
DNMT3A, DNMT3B, DNPEP, DNPEP-AS1, DNPH1, DNTT, DNTTIP1, DNTTIP2, DOC2A, DOC2B, DOCK1, DOCK10, DOCK11, DOCK2, DOCK3, DOCK4, DOCK5, DOCK6, DOCK7, DOCK7-DT, DOCK8, DOCK8-AS1, DOCK9, DOHH, DOK1,
DOK2, DOK3, DOK4, DOK5, DOK6, DOK7, DOLK, DOLPP1, DONSON, DOP1A, DOP1B, DORIP1, DOT1L, DPAGT1, DPCD, DPEP1, DPEP2, DPEP2NB, DPEP3, DPF1, DPF2, DPF3, DPH1, DPH3, DPH5,
DPH5-DT, DPH6, DPH6-DT, DPH7, DPM1, DPM2, DPM3, DPP10, DPP10-AS1, DPP3, DPP4, DPP6, DPP7, DPP8, DPP9, DPPA4, DPRXP2, DPY19L1, DPY19L2, DPY19L2P1, DPY19L2P3, DPY19L2P5, DPY19L3, DPY19L3-DT, DPY19L4,
DPY30, DPYD, DPYD-AS1, DPYS, DPYSL2, DPYSL3, DPYSL5, DQX1, DR1, DRAM1, DRAM2, DRAP1, DRAXIN, DRC1, DRC10, DRC11, DRC12, DRC2, DRC3, DRC4, DRC5, DRC7, DRC8, DRC9, DRD1,
DRD2, DRD4, DRD5, DRG1, DRG2, DRGX, DROSHA, DRP2, DSC2, DSC3, DSCAM, DSCAM-AS1, DSCAML1, DSCC1, DSCR9, DSE, DSEL-AS1, DSG1-AS1, DSG2, DSG3, DSN1, DSP, DSP-AS1, DST, DSTN,
DSTNP3, DSTYK, DTD1, DTD2, DTL, DTNA, DTNB, DTWD1, DTWD1P1, DTWD2, DTX1, DTX3L, DTX4, DTYMK, DUBR, DUOX2, DUOXA2, DUS1L, DUS2, DUS3L, DUS4L, DUSP1, DUSP10, DUSP11, DUSP12,
DUSP13B, DUSP14, DUSP15, DUSP16, DUSP19, DUSP2, DUSP22, DUSP23, DUSP26, DUSP28, DUSP3, DUSP4, DUSP5, DUSP6, DUSP7, DUSP8, DUSP9, DUT, DUT-AS1, DUX4, DUX4L16, DUX4L17, DUX4L18, DUX4L34, DUX4L37,
DUX4L47, DVL1, DVL2, DVL3, DXO, DYDC1, DYDC2, DYM, DYM-AS1, DYNC1H1, DYNC1I1, DYNC1I2, DYNC1LI1, DYNC1LI2, DYNC1LI2-DT, DYNC2H1, DYNC2I1, DYNC2I2, DYNC2LI1, DYNLL1, DYNLL2, DYNLL2-DT, DYNLRB1, DYNLRB2, DYNLT1,
DYNLT2, DYNLT2B, DYNLT3, DYNLT4, DYNLT5, DYRK1A, DYRK1B, DYRK2, DYRK3, DYRK4, DYSF, DZANK1, DZIP1, DZIP1L, DZIP3, E2F1, E2F2, E2F3, E2F4, E2F5, E2F6, E2F7, E2F8, E4F1, EAF1,
EAF2, EAPP, EARS2, EBAG9, EBF1, EBF3, EBF4, EBI3, EBLN1, EBLN3P, EBNA1BP2, EBP, EBPL, ECD, ECE1, ECE2, ECEL1P2, ECH1, ECHDC1, ECHDC2, ECHDC3, ECI1, ECI2, ECI2-DT, ECM2,
ECPAS, ECRG4, ECSIT, ECT2, EDAR, EDARADD, EDC3, EDC4, EDEM1, EDEM2, EDEM3, EDF1, EDIL3-DT, EDN1, EDNRB, EDRF1, EDRF1-DT, EEA1, EED, EEDP1, EEF1A1, EEF1A1P23, EEF1A1P24, EEF1A1P45, EEF1AKMT1,
EEF1AKMT2, EEF1AKMT3, EEF1B2, EEF1B2P7, EEF1D, EEF1E1, EEF1G, EEF1GP7, EEF2, EEF2K, EEF2KMT, EEFSEC, EEIG1, EEIG2, EEPD1, EFCAB10, EFCAB11, EFCAB12, EFCAB13, EFCAB14, EFCAB5, EFCAB6, EFCAB6-DT, EFCAB7, EFEMP2,
EFHB, EFHC1, EFHC2, EFHD1, EFL1, EFNA1, EFNA3, EFNA4, EFNA4-EFNA3, EFNA5, EFNB1, EFNB2, EFNB3, EFR3A, EFR3B, EFTUD2, EGFL7, EGFL8, EGFLAM-AS5, EGFR, EGFR-AS1, EGLN2, EGLN3, EGOT, EGR1,
EGR2, EGR4, EHBP1, EHBP1L1, EHD1, EHD2, EHD3, EHD4, EHD4-AS1, EHF, EHHADH, EHMT1, EHMT2, EI24, EI24P1, EI24P6, EID1, EID2, EID2B, EID3, EIF1, EIF1AD, EIF1AX, EIF1AX-AS1, EIF1AY,
EIF1B, EIF2A, EIF2AK1, EIF2AK2, EIF2AK3, EIF2AK3-AS1, EIF2AK3-DT, EIF2AK4, EIF2AP4, EIF2B1, EIF2B2, EIF2B3, EIF2B4, EIF2B5, EIF2D, EIF2S1, EIF2S2, EIF2S3, EIF2S3B, EIF3A, EIF3B, EIF3D, EIF3E, EIF3F, EIF3FP3,
EIF3G, EIF3H, EIF3I, EIF3J, EIF3J-DT, EIF3K, EIF3L, EIF3M, EIF4A1, EIF4A2, EIF4A3, EIF4B, EIF4E, EIF4E2, EIF4E3, EIF4EBP1, EIF4EBP2, EIF4EBP3, EIF4ENIF1, EIF4G1, EIF4G2, EIF4G3, EIF4H, EIF5, EIF5A,
EIF5A2, EIF5B, EIF6, EIPR1, ELAC1, ELAC2, ELANE, ELAPOR1, ELAPOR2, ELAVL1, ELAVL3, ELAVL4, ELAVL4-AS1, ELF1, ELF2, ELF3, ELF4, ELFN1, ELK1, ELK3, ELK4, ELL, ELL2, ELL2P2, ELL3,
ELMO1, ELMO1-AS1, ELMO2, ELMO3, ELMOD1, ELMOD2, ELMOD3, ELN, ELN-AS1, ELOA, ELOA-AS1, ELOA2, ELOAP1, ELOB, ELOBP1, ELOBP2, ELOBP4, ELOC, ELOCP18, ELOF1, ELOVL1, ELOVL2, ELOVL2-AS1, ELOVL3, ELOVL5,
ELOVL6, ELOVL7, ELP1, ELP2, ELP3, ELP4, ELP5, ELP6, EMB, EMBP1, EMC1, EMC1-AS1, EMC10, EMC2, EMC3, EMC4, EMC6, EMC7, EMC8, EMC9, EMD, EME1, EME2, EMG1, EMG1-1,
EMID1, EMILIN1, EMILIN2, EML1, EML2, EML2-AS1, EML3, EML4, EML6, EMP1, EMP2, EMP3, EMSY, EMSY-DT, EMX1, EMX2, EMX2OS, EN1, ENAH, ENC1, ENDOD1, ENDOG, ENDOV, ENG, ENGASE,
ENKD1, ENKUR, ENO1, ENO1-AS1, ENO3, ENOPH1, ENOSF1, ENOX1, ENOX2, ENPEP, ENPP1, ENPP2, ENPP3, ENPP4, ENPP5, ENPP6, ENPP7, ENPP7P14, ENSA, ENSG00000004866, ENSG00000064489, ENSG00000100101, ENSG00000103200, ENSG00000103472, ENSG00000105694,
ENSG00000105793, ENSG00000105889, ENSG00000106540, ENSG00000111671, ENSG00000111780, ENSG00000111850, ENSG00000112541, ENSG00000115239, ENSG00000116957, ENSG00000119660, ENSG00000119812, ENSG00000120341, ENSG00000120709, ENSG00000124097, ENSG00000124224, ENSG00000124593, ENSG00000125514, ENSG00000126861, ENSG00000128692, ENSG00000130703, ENSG00000132204, ENSG00000133808, ENSG00000133961, ENSG00000137843, ENSG00000139323,
ENSG00000140650, ENSG00000141858, ENSG00000141979, ENSG00000142539, ENSG00000144455, ENSG00000144785, ENSG00000145075, ENSG00000145391, ENSG00000145979, ENSG00000146147, ENSG00000146521, ENSG00000149557, ENSG00000150526, ENSG00000150732, ENSG00000151067, ENSG00000151327, ENSG00000152926, ENSG00000154874, ENSG00000156273, ENSG00000158169, ENSG00000158747, ENSG00000159216, ENSG00000159239, ENSG00000162840, ENSG00000163156,
ENSG00000163602, ENSG00000164053, ENSG00000164616, ENSG00000165121, ENSG00000166272, ENSG00000166848, ENSG00000167459, ENSG00000167774, ENSG00000167807, ENSG00000168630, ENSG00000168852, ENSG00000169093, ENSG00000170919, ENSG00000171570, ENSG00000171714, ENSG00000172186, ENSG00000172974, ENSG00000173366, ENSG00000174403, ENSG00000174840, ENSG00000175170, ENSG00000175779, ENSG00000176043, ENSG00000176124, ENSG00000176183,
ENSG00000176222, ENSG00000176243, ENSG00000176659, ENSG00000176700, ENSG00000176882, ENSG00000176912, ENSG00000176933, ENSG00000177173, ENSG00000177337, ENSG00000177418, ENSG00000177776, ENSG00000177822, ENSG00000177855, ENSG00000178082, ENSG00000178130, ENSG00000178457, ENSG00000178636, ENSG00000178660, ENSG00000178836, ENSG00000178882, ENSG00000179038, ENSG00000179082, ENSG00000179342, ENSG00000179362, ENSG00000179967,
ENSG00000180015, ENSG00000180071, ENSG00000180105, ENSG00000180385, ENSG00000180610, ENSG00000180867, ENSG00000181101, ENSG00000181135, ENSG00000181222, ENSG00000181227, ENSG00000182057, ENSG00000182257, ENSG00000182347, ENSG00000182351, ENSG00000182621, ENSG00000182625, ENSG00000182814, ENSG00000183514, ENSG00000183688, ENSG00000183929, ENSG00000184012, ENSG00000184055, ENSG00000184220, ENSG00000184414, ENSG00000185168,
ENSG00000185638, ENSG00000185834, ENSG00000185960, ENSG00000186047, ENSG00000186184, ENSG00000186301, ENSG00000186369, ENSG00000186448, ENSG00000186854, ENSG00000187481, ENSG00000187534, ENSG00000187695, ENSG00000188002, ENSG00000188185, ENSG00000188223, ENSG00000188365, ENSG00000188399, ENSG00000188459, ENSG00000188646, ENSG00000188850, ENSG00000196096, ENSG00000196205, ENSG00000196295, ENSG00000196433, ENSG00000196593,
ENSG00000196605, ENSG00000196741, ENSG00000196826, ENSG00000196951, ENSG00000197099, ENSG00000197182, ENSG00000197214, ENSG00000197445, ENSG00000197536, ENSG00000197670, ENSG00000197912, ENSG00000197943, ENSG00000198106, ENSG00000198211, ENSG00000198454, ENSG00000198526, ENSG00000198788, ENSG00000198923, ENSG00000198948, ENSG00000199480, ENSG00000200084, ENSG00000200091, ENSG00000200708, ENSG00000201628, ENSG00000202360,
ENSG00000203321, ENSG00000203363, ENSG00000203414, ENSG00000203441, ENSG00000203497, ENSG00000203546, ENSG00000203616, ENSG00000203706, ENSG00000203709, ENSG00000203761, ENSG00000203804, ENSG00000204003, ENSG00000204011, ENSG00000204055, ENSG00000204060, ENSG00000204121, ENSG00000204352, ENSG00000204429, ENSG00000204434, ENSG00000204584, ENSG00000204685, ENSG00000204860, ENSG00000204872, ENSG00000204894, ENSG00000205100,
ENSG00000205360, ENSG00000205361, ENSG00000205464, ENSG00000205488, ENSG00000205534, ENSG00000205579, ENSG00000205622, ENSG00000205794, ENSG00000205971, ENSG00000206120, ENSG00000206144, ENSG00000206145, ENSG00000206417, ENSG00000206549, ENSG00000206828, ENSG00000211673, ENSG00000212127, ENSG00000212163, ENSG00000212555, ENSG00000212789, ENSG00000212961, ENSG00000212978, ENSG00000213026, ENSG00000213036, ENSG00000213061,
ENSG00000213076, ENSG00000213117, ENSG00000213120, ENSG00000213133, ENSG00000213148, ENSG00000213159, ENSG00000213160, ENSG00000213201, ENSG00000213204, ENSG00000213205, ENSG00000213212, ENSG00000213228, ENSG00000213234, ENSG00000213262, ENSG00000213297, ENSG00000213368, ENSG00000213383, ENSG00000213403, ENSG00000213409, ENSG00000213434, ENSG00000213486, ENSG00000213513, ENSG00000213522, ENSG00000213536, ENSG00000213569,
ENSG00000213590, ENSG00000213594, ENSG00000213630, ENSG00000213644, ENSG00000213645, ENSG00000213697, ENSG00000213707, ENSG00000213724, ENSG00000213770, ENSG00000213790, ENSG00000213885, ENSG00000213888, ENSG00000213904, ENSG00000213946, ENSG00000213959, ENSG00000213999, ENSG00000214035, ENSG00000214077, ENSG00000214106, ENSG00000214145, ENSG00000214190, ENSG00000214222, ENSG00000214264, ENSG00000214265, ENSG00000214269,
ENSG00000214289, ENSG00000214298, ENSG00000214301, ENSG00000214330, ENSG00000214347, ENSG00000214369, ENSG00000214439, ENSG00000214525, ENSG00000214533, ENSG00000214546, ENSG00000214559, ENSG00000214646, ENSG00000214743, ENSG00000214772, ENSG00000214776, ENSG00000214796, ENSG00000214807, ENSG00000214815, ENSG00000214825, ENSG00000214867, ENSG00000214890, ENSG00000214900, ENSG00000214904, ENSG00000214973, ENSG00000214999,
ENSG00000215023, ENSG00000215067, ENSG00000215105, ENSG00000215110, ENSG00000215117, ENSG00000215154, ENSG00000215158, ENSG00000215165, ENSG00000215184, ENSG00000215237, ENSG00000215288, ENSG00000215296, ENSG00000215317, ENSG00000215326, ENSG00000215349, ENSG00000215353, ENSG00000215368, ENSG00000215380, ENSG00000215399, ENSG00000215440, ENSG00000215447, ENSG00000215448, ENSG00000215452, ENSG00000215464, ENSG00000215477,
ENSG00000215483, ENSG00000215493, ENSG00000215571, ENSG00000215572, ENSG00000215790, ENSG00000215802, ENSG00000215838, ENSG00000215878, ENSG00000215905, ENSG00000215909, ENSG00000216307, ENSG00000216331, ENSG00000216378, ENSG00000216519, ENSG00000216523, ENSG00000216560, ENSG00000216621, ENSG00000216657, ENSG00000216687, ENSG00000216723, ENSG00000216775, ENSG00000217094, ENSG00000217372, ENSG00000217416, ENSG00000217488,
ENSG00000217783, ENSG00000217801, ENSG00000217825, ENSG00000217950, ENSG00000218018, ENSG00000218027, ENSG00000218175, ENSG00000218180, ENSG00000218198, ENSG00000218226, ENSG00000218350, ENSG00000218363, ENSG00000218418, ENSG00000218586, ENSG00000218617, ENSG00000218672, ENSG00000218676, ENSG00000218868, ENSG00000218890, ENSG00000218976, ENSG00000218980, ENSG00000219222, ENSG00000219262, ENSG00000219294, ENSG00000219298,
ENSG00000219375, ENSG00000219681, ENSG00000219700, ENSG00000219891, ENSG00000219928, ENSG00000219986, ENSG00000220139, ENSG00000220204, ENSG00000220412, ENSG00000220483, ENSG00000220583, ENSG00000220635, ENSG00000220666, ENSG00000220734, ENSG00000220804, ENSG00000220884, ENSG00000221514, ENSG00000221571, ENSG00000221857, ENSG00000221961, ENSG00000221990, ENSG00000222024, ENSG00000222439, ENSG00000222604, ENSG00000223012,
ENSG00000223117, ENSG00000223353, ENSG00000223398, ENSG00000223401, ENSG00000223403, ENSG00000223458, ENSG00000223473, ENSG00000223475, ENSG00000223478, ENSG00000223508, ENSG00000223519, ENSG00000223546, ENSG00000223559, ENSG00000223605, ENSG00000223617, ENSG00000223635, ENSG00000223650, ENSG00000223653, ENSG00000223657, ENSG00000223725, ENSG00000223734, ENSG00000223741, ENSG00000223745, ENSG00000223749, ENSG00000223768,
ENSG00000223791, ENSG00000223797, ENSG00000223799, ENSG00000223813, ENSG00000223896, ENSG00000224001, ENSG00000224032, ENSG00000224040, ENSG00000224043, ENSG00000224063, ENSG00000224078, ENSG00000224080, ENSG00000224086, ENSG00000224092, ENSG00000224093, ENSG00000224097, ENSG00000224128, ENSG00000224157, ENSG00000224167, ENSG00000224172, ENSG00000224220, ENSG00000224232, ENSG00000224251, ENSG00000224260, ENSG00000224277,
ENSG00000224311, ENSG00000224318, ENSG00000224321, ENSG00000224334, ENSG00000224337, ENSG00000224358, ENSG00000224361, ENSG00000224366, ENSG00000224367, ENSG00000224388, ENSG00000224418, ENSG00000224441, ENSG00000224448, ENSG00000224458, ENSG00000224463, ENSG00000224465, ENSG00000224466, ENSG00000224467, ENSG00000224476, ENSG00000224479, ENSG00000224493, ENSG00000224505, ENSG00000224540, ENSG00000224547, ENSG00000224555,
ENSG00000224579, ENSG00000224604, ENSG00000224614, ENSG00000224616, ENSG00000224620, ENSG00000224629, ENSG00000224637, ENSG00000224647, ENSG00000224653, ENSG00000224666, ENSG00000224669, ENSG00000224672, ENSG00000224680, ENSG00000224723, ENSG00000224727, ENSG00000224728, ENSG00000224786, ENSG00000224806, ENSG00000224807, ENSG00000224808, ENSG00000224829, ENSG00000224851, ENSG00000224861, ENSG00000224864, ENSG00000224887,
ENSG00000224897, ENSG00000224906, ENSG00000224911, ENSG00000224916, ENSG00000224943, ENSG00000224963, ENSG00000224968, ENSG00000224987, ENSG00000224988, ENSG00000225008, ENSG00000225014, ENSG00000225028, ENSG00000225046, ENSG00000225094, ENSG00000225105, ENSG00000225122, ENSG00000225138, ENSG00000225169, ENSG00000225173, ENSG00000225193, ENSG00000225205, ENSG00000225221, ENSG00000225234, ENSG00000225253, ENSG00000225275,
ENSG00000225292, ENSG00000225365, ENSG00000225370, ENSG00000225392, ENSG00000225398, ENSG00000225407, ENSG00000225422, ENSG00000225442, ENSG00000225446, ENSG00000225448, ENSG00000225455, ENSG00000225506, ENSG00000225510, ENSG00000225511, ENSG00000225513, ENSG00000225521, ENSG00000225530, ENSG00000225531, ENSG00000225585, ENSG00000225613, ENSG00000225632, ENSG00000225642, ENSG00000225650, ENSG00000225674, ENSG00000225693,
ENSG00000225727, ENSG00000225728, ENSG00000225742, ENSG00000225745, ENSG00000225760, ENSG00000225774, ENSG00000225806, ENSG00000225813, ENSG00000225840, ENSG00000225850, ENSG00000225870, ENSG00000225871, ENSG00000225879, ENSG00000225880, ENSG00000225885, ENSG00000225905, ENSG00000225914, ENSG00000225938, ENSG00000225969, ENSG00000225975, ENSG00000225979, ENSG00000225981, ENSG00000226024, ENSG00000226028, ENSG00000226036,
ENSG00000226040, ENSG00000226085, ENSG00000226117, ENSG00000226119, ENSG00000226142, ENSG00000226147, ENSG00000226200, ENSG00000226212, ENSG00000226239, ENSG00000226242, ENSG00000226243, ENSG00000226268, ENSG00000226314, ENSG00000226330, ENSG00000226355, ENSG00000226390, ENSG00000226396, ENSG00000226415, ENSG00000226419, ENSG00000226425, ENSG00000226427, ENSG00000226435, ENSG00000226440, ENSG00000226441, ENSG00000226445,
ENSG00000226472, ENSG00000226507, ENSG00000226510, ENSG00000226515, ENSG00000226549, ENSG00000226553, ENSG00000226557, ENSG00000226558, ENSG00000226570, ENSG00000226577, ENSG00000226580, ENSG00000226604, ENSG00000226641, ENSG00000226652, ENSG00000226659, ENSG00000226664, ENSG00000226666, ENSG00000226683, ENSG00000226745, ENSG00000226747, ENSG00000226756, ENSG00000226767, ENSG00000226781, ENSG00000226803, ENSG00000226819,
ENSG00000226822, ENSG00000226853, ENSG00000226856, ENSG00000226863, ENSG00000226864, ENSG00000226875, ENSG00000226900, ENSG00000226912, ENSG00000226933, ENSG00000226944, ENSG00000226945, ENSG00000226962, ENSG00000226968, ENSG00000226977, ENSG00000226986, ENSG00000227014, ENSG00000227028, ENSG00000227036, ENSG00000227038, ENSG00000227072, ENSG00000227080, ENSG00000227087, ENSG00000227110, ENSG00000227141, ENSG00000227175,
ENSG00000227195, ENSG00000227248, ENSG00000227352, ENSG00000227398, ENSG00000227413, ENSG00000227438, ENSG00000227468, ENSG00000227482, ENSG00000227492, ENSG00000227495, ENSG00000227497, ENSG00000227508, ENSG00000227540, ENSG00000227543, ENSG00000227586, ENSG00000227589, ENSG00000227634, ENSG00000227638, ENSG00000227671, ENSG00000227702, ENSG00000227706, ENSG00000227709, ENSG00000227711, ENSG00000227713, ENSG00000227722,
ENSG00000227725, ENSG00000227742, ENSG00000227747, ENSG00000227755, ENSG00000227775, ENSG00000227790, ENSG00000227799, ENSG00000227803, ENSG00000227832, ENSG00000227838, ENSG00000227842, ENSG00000227864, ENSG00000227910, ENSG00000227934, ENSG00000227938, ENSG00000227946, ENSG00000227953, ENSG00000227959, ENSG00000228007, ENSG00000228015, ENSG00000228043, ENSG00000228044, ENSG00000228055, ENSG00000228121, ENSG00000228132,
ENSG00000228144, ENSG00000228146, ENSG00000228169, ENSG00000228175, ENSG00000228201, ENSG00000228218, ENSG00000228236, ENSG00000228242, ENSG00000228252, ENSG00000228265, ENSG00000228274, ENSG00000228283, ENSG00000228288, ENSG00000228293, ENSG00000228305, ENSG00000228323, ENSG00000228327, ENSG00000228340, ENSG00000228350, ENSG00000228393, ENSG00000228404, ENSG00000228420, ENSG00000228432, ENSG00000228437, ENSG00000228445,
ENSG00000228466, ENSG00000228477, ENSG00000228481, ENSG00000228485, ENSG00000228506, ENSG00000228507, ENSG00000228512, ENSG00000228522, ENSG00000228525, ENSG00000228532, ENSG00000228536, ENSG00000228572, ENSG00000228590, ENSG00000228616, ENSG00000228620, ENSG00000228624, ENSG00000228639, ENSG00000228695, ENSG00000228709, ENSG00000228737, ENSG00000228782, ENSG00000228791, ENSG00000228801, ENSG00000228816, ENSG00000228835,
ENSG00000228839, ENSG00000228872, ENSG00000228897, ENSG00000228903, ENSG00000228917, ENSG00000228953, ENSG00000228956, ENSG00000228957, ENSG00000228966, ENSG00000228986, ENSG00000229010, ENSG00000229020, ENSG00000229023, ENSG00000229048, ENSG00000229068, ENSG00000229106, ENSG00000229122, ENSG00000229140, ENSG00000229143, ENSG00000229155, ENSG00000229161, ENSG00000229167, ENSG00000229228, ENSG00000229291, ENSG00000229303,
ENSG00000229338, ENSG00000229360, ENSG00000229365, ENSG00000229367, ENSG00000229386, ENSG00000229388, ENSG00000229400, ENSG00000229421, ENSG00000229435, ENSG00000229462, ENSG00000229473, ENSG00000229497, ENSG00000229498, ENSG00000229511, ENSG00000229539, ENSG00000229582, ENSG00000229590, ENSG00000229616, ENSG00000229647, ENSG00000229658, ENSG00000229666, ENSG00000229694, ENSG00000229703, ENSG00000229715, ENSG00000229766,
ENSG00000229782, ENSG00000229785, ENSG00000229792, ENSG00000229831, ENSG00000229858, ENSG00000229862, ENSG00000229878, ENSG00000229922, ENSG00000229931, ENSG00000229940, ENSG00000229947, ENSG00000229970, ENSG00000229976, ENSG00000230005, ENSG00000230021, ENSG00000230024, ENSG00000230084, ENSG00000230091, ENSG00000230097, ENSG00000230104, ENSG00000230122, ENSG00000230124, ENSG00000230138, ENSG00000230142, ENSG00000230146,
ENSG00000230154, ENSG00000230155, ENSG00000230157, ENSG00000230185, ENSG00000230212, ENSG00000230216, ENSG00000230227, ENSG00000230273, ENSG00000230284, ENSG00000230289, ENSG00000230290, ENSG00000230309, ENSG00000230310, ENSG00000230313, ENSG00000230330, ENSG00000230337, ENSG00000230338, ENSG00000230402, ENSG00000230434, ENSG00000230438, ENSG00000230450, ENSG00000230457, ENSG00000230477, ENSG00000230500, ENSG00000230515,
ENSG00000230521, ENSG00000230530, ENSG00000230555, ENSG00000230570, ENSG00000230571, ENSG00000230593, ENSG00000230607, ENSG00000230618, ENSG00000230630, ENSG00000230634, ENSG00000230641, ENSG00000230647, ENSG00000230658, ENSG00000230682, ENSG00000230690, ENSG00000230695, ENSG00000230710, ENSG00000230731, ENSG00000230769, ENSG00000230777, ENSG00000230796, ENSG00000230832, ENSG00000230834, ENSG00000230849, ENSG00000230865,
ENSG00000230866, ENSG00000230910, ENSG00000230918, ENSG00000230929, ENSG00000230952, ENSG00000230953, ENSG00000230955, ENSG00000230980, ENSG00000231027, ENSG00000231100, ENSG00000231102, ENSG00000231113, ENSG00000231120, ENSG00000231124, ENSG00000231154, ENSG00000231160, ENSG00000231170, ENSG00000231188, ENSG00000231207, ENSG00000231208, ENSG00000231228, ENSG00000231231, ENSG00000231240, ENSG00000231245, ENSG00000231265,
ENSG00000231294, ENSG00000231296, ENSG00000231304, ENSG00000231369, ENSG00000231392, ENSG00000231417, ENSG00000231441, ENSG00000231466, ENSG00000231467, ENSG00000231471, ENSG00000231510, ENSG00000231513, ENSG00000231516, ENSG00000231544, ENSG00000231546, ENSG00000231547, ENSG00000231550, ENSG00000231564, ENSG00000231565, ENSG00000231585, ENSG00000231588, ENSG00000231622, ENSG00000231625, ENSG00000231654, ENSG00000231655,
ENSG00000231668, ENSG00000231675, ENSG00000231684, ENSG00000231703, ENSG00000231707, ENSG00000231711, ENSG00000231739, ENSG00000231744, ENSG00000231747, ENSG00000231770, ENSG00000231793, ENSG00000231822, ENSG00000231840, ENSG00000231856, ENSG00000231881, ENSG00000231909, ENSG00000231916, ENSG00000231976, ENSG00000231988, ENSG00000231991, ENSG00000232022, ENSG00000232057, ENSG00000232065, ENSG00000232098, ENSG00000232104,
ENSG00000232115, ENSG00000232118, ENSG00000232121, ENSG00000232161, ENSG00000232187, ENSG00000232202, ENSG00000232203, ENSG00000232208, ENSG00000232229, ENSG00000232230, ENSG00000232241, ENSG00000232265, ENSG00000232273, ENSG00000232298, ENSG00000232332, ENSG00000232352, ENSG00000232354, ENSG00000232380, ENSG00000232412, ENSG00000232457, ENSG00000232480, ENSG00000232486, ENSG00000232487, ENSG00000232491, ENSG00000232504,
ENSG00000232546, ENSG00000232553, ENSG00000232605, ENSG00000232610, ENSG00000232630, ENSG00000232702, ENSG00000232725, ENSG00000232736, ENSG00000232743, ENSG00000232756, ENSG00000232789, ENSG00000232793, ENSG00000232807, ENSG00000232855, ENSG00000232873, ENSG00000232874, ENSG00000232909, ENSG00000232912, ENSG00000232963, ENSG00000232970, ENSG00000232999, ENSG00000233008, ENSG00000233028, ENSG00000233038, ENSG00000233044,
ENSG00000233058, ENSG00000233073, ENSG00000233081, ENSG00000233098, ENSG00000233117, ENSG00000233155, ENSG00000233203, ENSG00000233211, ENSG00000233246, ENSG00000233255, ENSG00000233275, ENSG00000233313, ENSG00000233328, ENSG00000233396, ENSG00000233457, ENSG00000233483, ENSG00000233491, ENSG00000233492, ENSG00000233509, ENSG00000233529, ENSG00000233547, ENSG00000233626, ENSG00000233639, ENSG00000233644, ENSG00000233656,
ENSG00000233672, ENSG00000233673, ENSG00000233684, ENSG00000233695, ENSG00000233713, ENSG00000233720, ENSG00000233730, ENSG00000233747, ENSG00000233751, ENSG00000233766, ENSG00000233780, ENSG00000233797, ENSG00000233806, ENSG00000233825, ENSG00000233827, ENSG00000233836, ENSG00000233858, ENSG00000233860, ENSG00000233871, ENSG00000233885, ENSG00000233891, ENSG00000233902, ENSG00000233918, ENSG00000233937, ENSG00000233962,
ENSG00000233966, ENSG00000233974, ENSG00000233975, ENSG00000234008, ENSG00000234041, ENSG00000234043, ENSG00000234060, ENSG00000234076, ENSG00000234102, ENSG00000234108, ENSG00000234142, ENSG00000234169, ENSG00000234174, ENSG00000234177, ENSG00000234193, ENSG00000234207, ENSG00000234233, ENSG00000234259, ENSG00000234261, ENSG00000234274, ENSG00000234279, ENSG00000234282, ENSG00000234336, ENSG00000234337, ENSG00000234350,
ENSG00000234352, ENSG00000234355, ENSG00000234356, ENSG00000234383, ENSG00000234402, ENSG00000234425, ENSG00000234460, ENSG00000234494, ENSG00000234496, ENSG00000234509, ENSG00000234515, ENSG00000234521, ENSG00000234534, ENSG00000234535, ENSG00000234556, ENSG00000234590, ENSG00000234607, ENSG00000234629, ENSG00000234678, ENSG00000234680, ENSG00000234690, ENSG00000234692, ENSG00000234695, ENSG00000234699, ENSG00000234709,
ENSG00000234713, ENSG00000234775, ENSG00000234784, ENSG00000234801, ENSG00000234811, ENSG00000234816, ENSG00000234927, ENSG00000234928, ENSG00000235013, ENSG00000235020, ENSG00000235021, ENSG00000235035, ENSG00000235036, ENSG00000235042, ENSG00000235052, ENSG00000235058, ENSG00000235084, ENSG00000235088, ENSG00000235090, ENSG00000235095, ENSG00000235108, ENSG00000235115, ENSG00000235120, ENSG00000235121, ENSG00000235151,
ENSG00000235159, ENSG00000235189, ENSG00000235200, ENSG00000235214, ENSG00000235237, ENSG00000235240, ENSG00000235243, ENSG00000235280, ENSG00000235290, ENSG00000235308, ENSG00000235316, ENSG00000235323, ENSG00000235351, ENSG00000235352, ENSG00000235354, ENSG00000235361, ENSG00000235366, ENSG00000235369, ENSG00000235371, ENSG00000235408, ENSG00000235420, ENSG00000235489, ENSG00000235497, ENSG00000235500, ENSG00000235501,
ENSG00000235513, ENSG00000235522, ENSG00000235532, ENSG00000235546, ENSG00000235563, ENSG00000235581, ENSG00000235636, ENSG00000235645, ENSG00000235663, ENSG00000235720, ENSG00000235734, ENSG00000235746, ENSG00000235763, ENSG00000235790, ENSG00000235813, ENSG00000235816, ENSG00000235822, ENSG00000235848, ENSG00000235861, ENSG00000235888, ENSG00000235910, ENSG00000235944, ENSG00000235964, ENSG00000235968, ENSG00000235988,
ENSG00000235994, ENSG00000236005, ENSG00000236008, ENSG00000236017, ENSG00000236021, ENSG00000236035, ENSG00000236044, ENSG00000236053, ENSG00000236080, ENSG00000236085, ENSG00000236107, ENSG00000236136, ENSG00000236153, ENSG00000236156, ENSG00000236168, ENSG00000236172, ENSG00000236200, ENSG00000236229, ENSG00000236255, ENSG00000236269, ENSG00000236278, ENSG00000236307, ENSG00000236318, ENSG00000236333, ENSG00000236341,
ENSG00000236352, ENSG00000236355, ENSG00000236382, ENSG00000236394, ENSG00000236437, ENSG00000236440, ENSG00000236442, ENSG00000236447, ENSG00000236456, ENSG00000236474, ENSG00000236480, ENSG00000236514, ENSG00000236519, ENSG00000236527, ENSG00000236535, ENSG00000236549, ENSG00000236567, ENSG00000236591, ENSG00000236615, ENSG00000236617, ENSG00000236643, ENSG00000236712, ENSG00000236741, ENSG00000236750, ENSG00000236751,
ENSG00000236763, ENSG00000236790, ENSG00000236807, ENSG00000236857, ENSG00000236862, ENSG00000236869, ENSG00000236894, ENSG00000236942, ENSG00000236953, ENSG00000236957, ENSG00000236960, ENSG00000236972, ENSG00000237021, ENSG00000237027, ENSG00000237054, ENSG00000237073, ENSG00000237074, ENSG00000237092, ENSG00000237118, ENSG00000237126, ENSG00000237130, ENSG00000237138, ENSG00000237139, ENSG00000237141, ENSG00000237166,
ENSG00000237169, ENSG00000237193, ENSG00000237194, ENSG00000237200, ENSG00000237236, ENSG00000237249, ENSG00000237264, ENSG00000237276, ENSG00000237298, ENSG00000237301, ENSG00000237329, ENSG00000237352, ENSG00000237361, ENSG00000237380, ENSG00000237398, ENSG00000237418, ENSG00000237436, ENSG00000237439, ENSG00000237490, ENSG00000237493, ENSG00000237494, ENSG00000237499, ENSG00000237517, ENSG00000237525, ENSG00000237552

Factor: RXRA (retinoid X receptor alpha)
